# TCF15 (transcription factor 15)

Organism: Homo sapiens
Source: ChEA3 tissue library, liver
Content: genes co-expressed with the factor in samples of this tissue

Co-expressed genes (300):
RPL3P13, RP11-700P18.2, TPT1P6, RP11-63K6.4, UBE2V1P11, DNASE2B, RP11-351O1.3, OR4F8P, RP11-146F11.2, RPL3P4, GGTLC1, AC079325.5, LDHAL6DP, RP4-706A16.3, RP11-51L5.2, EIF4BP4, BCAS2P1, RPL5P21, TMSB4XP1, ESX1, RP11-419N10.5, AC006026.1, RPL23AP41, DBIP2, U51561.1,
RPL39P34, DCLRE1CP1, MTND1P22, AC009474.2, RP11-585F1.8, RP11-746M1.8, HMGA1P5, AC092610.12, RPSAP61, KRTAP5-5, MTND3P21, CTB-47B8.1, MAP2K4P1, PITX3, AC079741.2, RP11-130L8.3, RP11-392E22.3, AC108448.2, UTF1, HNRNPA1P63, OR52B3P, OR1F12P, AP000349.1, AP000349.2, CH17-124M20.1,
MRRFP1, EIF5AP4, CRYBA1, EEF1B2P3, GMPSP1, BTNL2, RP11-147K6.1, RP11-730A19.7, RP11-26H16.4, KRT18P50, TRBV4-1, RPS3AP5, ADH5P4, RP11-20O24.4, SCT, PPP1R2P6, CYP1D1P, RP11-357K9.2, ATP5MC2P4, ATF4P3, RP11-14K2.1, C1QTNF4, DMRTC1, IGLJ1, RP11-724O16.1,
RAC1P3, MTND6P24, ST13P13, RPL18AP3, AC006195.2, CCL1, RP11-386I14.2, TPT1P7, FAM180A, DGKZP1, CTC-340A15.1, RPL5P12, RP13-228J13.5, RP11-159H22.1, CNN2P9, OR52U1P, FUNDC2P4, RP5-1052I5.2, DEFT1P, RPL5P10, RPL5P28, RPL9P31, RP11-565J7.1, TXNP5, RPL5P27,
RP11-75A9.3, RP11-416A17.1, RPL5P5, BRAFP1, TREX2, RP11-152F13.10, AC010878.3, CTD-2022H16.3, LRRC9, RNF126P1, SLC25A5P2, ADGRB3, RP11-139K1.2, SPACA5, STRA8, PHF5A, EFCC1, KCNK13, RP11-1042B17.1, HAUS7, RP11-397E7.1, RP11-1029M24.1, ZSCAN1, PM20D1, RP11-467I20.3,
PGBD3, CABCOCO1, ARHGDIG, RPL3P5, RP11-481H12.1, RPS4XP20, RPL36AP43, SERBP1P1, RP11-79D8.2, RPL5P34, PTGES3P1, RPRML, RPL15P2, AC013404.1, OR52T1P, RPL5P3, SGCA, GTF2IP5, PRSS44P, RPL12P4, RP11-36C20.1, MYOZ3, TRBJ2-6, RP1-159M24.1, RP5-1132H15.3,
FCF1P7, RP5-849H19.2, CYP3A51P, ARL4AP2, DUSP8, CTC-360J11.4, TPT1P9, MTCP1, C19orf18, KCNK7, GALP, RPL12P12, RP11-360D2.2, LL0XNC01-240C2.1, SLC5A7, PODN, TRBV5-1, GAPDHP52, HSPB1P2, RPL3P9, CH507-216K13.1, RP11-446E24.4, RP11-343B22.2, DNAI7, FATE1,
RP11-1070B7.2, RP11-163O19.8, AC008155.1, RP11-432N13.2, NRL, RPL6P30, SYNDIG1, RPL35P5, RP11-458F8.1, DIPK2B, GPR26, SLC25A5P3, KAT5, RP11-494O16.3, RP11-428P16.2, AC108463.2, ACR, PLEKHA3P1, GPR3, PFDN5, CFAP61, GEMIN8P4, KRTAP5-1, RP11-434H6.2, NAGA,
EMILIN3, POLR3F, HFM1, AC016734.2, CCDC160, SCN11A, BEND5, NPAS4, TMEM14C, CTU2, CFAP73, CLVS1, RPL4P2, AC009245.3, ELOCP19, DARS1, HNRNPA1P61, HHIPL1, CHCHD2P9, P2RX3, RP13-672B3.2, SPDYE17, MTRNR2L2, ZNF602P, PSMF1,
RPS24P12, ROM1, RPL36AP13, RPL7P23, HNRNPA1P3, JTBP1, AANAT, SLC37A3, RPS4XP11, RPL3P10, RP11-718B12.5, BCL7B, NAA20, RPL23AP61, SMAD9, HSPA12B, RPL5P26, CDRT15P14, RP11-434D2.10, RBM44, RP11-170M17.2, RP4-635E18.9, LDB3, RPS2P55, SOWAHD,
CPNE2, ZNF644, CCDC110, RPS3AP6, C20orf202, EXOC3L1, DAOA, RP11-544A12.5, BX842568.2, ZNF653, PTN, MRPL23, IMPDH1P10, PAICSP5, PNMA6A, INTS14, AC010646.3, RP4-781L3.1, RGS8, ZCCHC3, RHOB, PIM3, KRT18P2, EEF1GP8, NEDD9,
PLP1, YAE1, RPL4P6, RPL5P9, LYARP1, TMIE, EIF4A1P7, MEOX2, C6orf52, HRAS, RPGR, GNG5B, DDX20, RP11-722G7.1, ZDHHC6, GPR34, RXFP1, ZNF511, GBP2, YIPF2, RPF1, RPL5P6, TMEM240, OTOA, SNX16
